Gene set: luminal surveillance complex
Species: Homo sapiens
Database: Harmonizome dataset COMPARTMENTS Text-mining Protein Localization Evidence Scores
Description: A multiprotein complex that recognizes ERAD-luminal misfolded substrates and brings them to the ubiquitination/extraction machinery. In yeast, this complex consists of Yos9p, Kar2p and Hrd3p proteins. (Gene Ontology, GO_0034099)
Set type: cellular component
Association: protein-cellular component associations from automated text-mining of biomedical literature
Measurement: association by text-mining

Genes (9):
- TFF3 (trefoil factor 3)
- TFF1 (trefoil factor 1)
- TFF2 (trefoil factor 2)
- EHF (ETS homologous factor)
- ERLEC1 (endoplasmic reticulum lectin 1)
- CARTPT (CART prepropeptide)
- MUC2 (mucin 2, oligomeric mucus/gel-forming)
- CNR1 (cannabinoid receptor 1)
- CCK (cholecystokinin)
